microRNA set: IGSF11
Species: Homo sapiens
Database: miEAA, NPInter mature

microRNAs (43):
- hsa-miR-1178-3p
- hsa-miR-1248
- hsa-miR-1253
- hsa-miR-1255a
- hsa-miR-1255b-5p
- hsa-miR-1299
- hsa-miR-1306-3p
- hsa-miR-146b-3p
- hsa-miR-16-2-3p
- hsa-miR-182-3p
- hsa-miR-195-3p
- hsa-miR-19a-3p
- hsa-miR-19b-1-5p
- hsa-miR-19b-2-5p
- hsa-miR-200b-3p
- hsa-miR-203a-3p
- hsa-miR-2052
- hsa-miR-218-1-3p
- hsa-miR-224-3p
- hsa-miR-29b-2-5p
- hsa-miR-31-3p
- hsa-miR-3122
- hsa-miR-3148
- hsa-miR-3166
- hsa-miR-3185
- hsa-miR-4251
- hsa-miR-4261
- hsa-miR-4280
- hsa-miR-499a-3p
- hsa-miR-522-3p
- hsa-miR-545-3p
- hsa-miR-556-3p
- hsa-miR-561-3p
- hsa-miR-587
- hsa-miR-595
- hsa-miR-646
- hsa-miR-664a-3p
- hsa-miR-7-1-3p
- hsa-miR-7-2-3p
- hsa-miR-767-3p
- hsa-miR-875-3p
- hsa-miR-92a-1-5p
- hsa-miR-96-3p
